# TG(22:0/18:4(6Z,9Z,12Z,15Z)/22:5(4Z,7Z,10Z,13Z,16Z))

Organism: Homo sapiens
Source: Harmonizome dataset HMDB Metabolites of Enzymes
Set type: metabolite
Association: protein-metabolite associations by manual literature curation
Measurement: association by literature curation

Genes (34):
- APOA1 (apolipoprotein A1)
- APOA4 (apolipoprotein A4)
- APOA5 (apolipoprotein A5)
- APOB (apolipoprotein B)
- APOC3 (apolipoprotein C3)
- APOE (apolipoprotein E)
- CD36 (CD36 molecule (CD36 blood group))
- CEL (carboxyl ester lipase)
- CES1 (carboxylesterase 1)
- CETP (cholesteryl ester transfer protein)
- CPT1A (carnitine palmitoyltransferase 1A)
- CPT1B (carnitine palmitoyltransferase 1B)
- CPT2 (carnitine palmitoyltransferase 2)
- DGAT1 (diacylglycerol O-acyltransferase 1)
- DGAT2 (diacylglycerol O-acyltransferase 2)
- LIPA (lipase A, lysosomal acid type)
- LIPC (lipase C, hepatic type)
- LIPE (lipase E, hormone sensitive type)
- LIPF (lipase F, gastric type)
- LIPG (lipase G, endothelial type)
- LPL (lipoprotein lipase)
- MGLL (monoglyceride lipase)
- MOGAT1 (monoacylglycerol O-acyltransferase 1)
- MOGAT2 (monoacylglycerol O-acyltransferase 2)
- MOGAT3 (monoacylglycerol O-acyltransferase 3)
- MTTP (microsomal triglyceride transfer protein)
- P4HB (prolyl 4-hydroxylase subunit beta)
- PLB1 (phospholipase B1)
- PNLIP (pancreatic lipase)
- PNLIPRP1 (pancreatic lipase related protein 1)
- PNLIPRP2 (pancreatic lipase related protein 2 (gene/pseudogene))
- PNPLA3 (patatin like domain 3, 1-acylglycerol-3-phosphate O-acyltransferase)
- PNPLA4 (patatin like domain 4, phospholipase and triacylglycerol lipase)
- SLC27A1 (solute carrier family 27 member 1)

Link: http://www.hmdb.ca/metabolites/HMDB46873
